Organism: Homo sapiens
Source: GenCC gene-disease validity submissions

Genes (3):
- RET (ret proto-oncogene): limited (autosomal recessive, G2P)
- WNT9B (Wnt family member 9B): moderate (autosomal recessive, PanelApp Australia) PMID:34145744
- NPNT (nephronectin): strong (autosomal recessive, PanelApp Australia) PMID:17537792 PMID:34049960

Disease: renal agenesis
Identifier: MONDO:0018470
